ZNF318 (zinc finger protein 318)
Homo sapiens, GTRD 20.06

Method: at least one ChIP-seq meta-cluster of the factor in the promoter, -1000 to +100 bp from the transcription start site

Bound genes (1303):
RNVU1-28, AC004233.1, H4C4, NNMT, ENSG00000253981, APOLD1, RNVU1-19, TNFRSF10B, SEC24C, THADA, FOSB, H4C2, ERO1A, ACIN1, MCCC1, RFC2, ZDHHC6, VMP1, RFX2, TXN, PSMB9, ENSG00000223734, FAM186A, WDR36, GREB1,
HIVEP3, ENSG00000267174, MIR4757, AC008280.3, KLKP1, ENSG00000271361, U2SURP-AS1, RPS3, DMXL2, RPS26, ENSG00000279368, BZW2, AC016738.1, RALGDS, H2AC6, CD63, LOC105375743, ENSG00000219532, AL359711.2, TMEM116, BRWD1, KIF2A, SACK1G, BX284668.6, SLC4A1AP,
RNVU1-18, MIR548AW, RNVU1-26, ENSG00000279841, WASHC2A, SNORD15A, ENSG00000255568, MBD5, SHISA5, USP49, PATL1, EIF4E, ENSG00000277444, MDGA1, AXL, PLAU, RPL37A, YWHAE, NMI, NCSTN, MIR3681HG, VIM, ENSG00000217801, EIF4ENIF1, PCBP2,
TRAPPC14, NR2F6, DNPEP-AS1, ZNF451, DZIP1L, ABCA15P, ALAS1, ENSG00000255921, AC091564.6, B2M, NR1D2, TNFAIP3, RPS10-NUDT3, SNRPE, KMT2D, ZBTB38, SNORD118, MED22, ZEB2-AS1, ZBED5, CRTAP, KIAA0586, DUSP13B, RPL29, KLK1,
CCDC42, FCHO1, AHI1, SMG7, ZNRF3, PIP4P1, COG4, ERMARD, LY6K, MAFK, TSC22D4, CLASP1, AL031123.2, GOLGB1, AC064801.1, TNFRSF19, RPL9, SRRT, BCL3, DPY19L3, RENBP, TIPE1, RNVU1-2A, EIF2S3, ENSG00000169662,
CEBPB-AS1, SLC2A1, PIGM, AC100830.2, NADK, ENSG00000226043, APOBEC3D, GDF11, GPI, KRTAP2-4, TGIF1, ATF6, TMEM132A, AP001046.1, TRIB3, PSAP, RELN, CASC3, CRPPA-AS1, GYPE, ENSG00000281311, ENSG00000215237, MORF4L2, RNVU1-6, NRG4,
APOL3, CHTOP, RCAN1, DUSP10, TACC3, STAT6, RNVU1-4, AP1G1, XXYLT1-AS2, LINC02980, BATF2, RNU11, EI24, CLK1, SERTAD4, RNVU1-34, SARDH, C2orf68, ENSG00000250654, RNU4-2, ENSG00000256128, THAP4, TAGLN2, CD70, AC112236.2,
SCIN, PUM1, SMAP2, ABCG1, RNU4-1, AL137802.2, MRPL1, CLEC2B, ENSG00000184220, ENSG00000237525, SSC5D, ARG2, CCSER2, RNVU1-2, RPL15, NR4A3, TRIP6, SUCLA2, BSG, LOC105373418, AC010333.3, ANKRD1, OBSL1, CTSB, PNPLA1,
ZFR2, MSLNL, ZC3H7A, TRPV2, TNRC6C, TFE3, RN7SKP168, DPH5-DT, NSUN4, STAG2, NFE2L2, ENSG00000206828, TMEM144, DMAC2L, MPDU1-AS1, CSRNP1, NPIPB2, BCL2, ZNF510, RNVU1-7, ZNF292, ATAD2, SLC12A8, IDS, HPS6,
CSF2RA, ATF3, RIMOC1, TTC39A, SNRPB, TSR2, RHOT1, HEMK1, RACK1, NKIRAS2, TRIM69, NEDD4L, CLDN7, ENSG00000223804, PPM1K-DT, EPM2AIP1, ADGRE5, PCYOX1L, DNHD1, CTTNBP2, CD163L1, MED8, EHD1, AC116021.1, BRCA2,
ADO, ENSG00000239332, TMEM140, CHD2, HNRNPR, SNORD3J, NAPEPLD, HMG20A, RPL32, ZC3H12A, BRD7, TMEM208, LOC124904669, SLC9A1, ARHGEF2, ZCCHC2, CHLSN, GYS1, GNG5, VAMP2, RNU7-124P, ENSG00000257129, SLC6A6, POLE3, LOC388282,
TMEM259, MTHFR, TMBIM1, ABCB9, RPS9, RN7SL36P, MSANTD3, ENSG00000282024, GDF15, MDC1, CALM2, RPS18, CLIC4, FAM111A, RN7SL473P, ADGRL1, RPL3, LINC01132, ZC3H4, MAPK6, RNVU1-3, ENSG00000257135, ZRANB2-DT, CREM, LIAS,
ENSG00000198106, RPL10A, MTATP6P1, SRXN1, ITGB5, EEF1G, UBE2I-AS1, FUT3, MTMR4, HIF1A, FAXDC2, Z98884.1, GNL1, DYNLT4, PAQR3, SPTA1, DCTN6, AC073508.3, RNFT2, HSP90AB1, EP400P1, HNRNPA0, IGF1R, MAN2A2, KAT6B,
ENSG00000273257, CAMK2D, B3GNT8, DDX3X, RN7SL371P, ENSG00000266575, EVL, APOOL, LOC124904613, ENSG00000233396, AC005523.1, CDC42SE1, TRMT1, MIDN, FO704657.1, ZBTB21, MYH9, TBC1D13, TENT5B, AC007881.3, ENSG00000254979, ITPR1, ZNF574, NBEAL1, PACSIN2,
ENSG00000145391, CCNG2, BPHL, ENSG00000255139, CSF3R, SP110, DNAJC7, MUS81, MPDU1, TSC1, SMARCE1, CHPT1, ENSG00000279601, AMMECR1L, NSUN6, ALKBH7, SEC13, CD27-AS1, BCKDK, RNU2-2, LINC02777, LRRC41, SNORA50C, ENSG00000236790, MCL1,
FTL, GTF2A1, DHRS3, SIX5, FAM21EP, RPS3A, TIMM9, SUPT7L, DAPP1, USP36, SLEAR, MYL4, CELA2A, AC010504.1, PRR3, ZNF432, NRSN2, HES1, NCDN, SACK1A, RPL31, BCAT1, ENSG00000273571, SLC7A11, CDCA7,
SCUBE1-AS1, GRIK1-AS3, C9orf72, LZTS2, ZNF561-AS1, ZNF280B, TFAP4, AP2B1, HMBS, RNU2-17P, CREB5, ENSG00000271853, SP140L, ANKRD53, SLC41A2, ADAR, AKR1A1, APOBEC3C, ENSG00000250061, FBLN2, AC004803.1, THAP9, VWA8, DIPK1A, AC013565.3,
SFT2D3, TBC1D25, ENSG00000250129, AC026803.2, SQSTM1, Metazoa_SRP, PGPEP1, AL645608.8, TBC1D16, SEPTIN8, S100A2, KNTC1, GTPBP2, GATAD2A, ENSG00000253227, ACBD5, VTI1A, TBL1X, GADD45B, GCDH, LOC124904154, KLHDC8B, RPA3, AC138393.3, AC015908.4,
SNORD84, USF2, ZDHHC17, ENSG00000267751, CAV2-DT, QPCTL, TMEM248, ENSG00000253618, ENAH, EIF2AK3-DT, RBM3, UBE2Q2P13, AC078850.2, RNVU1-31, MAF, RBM48, ENSG00000256982, BIN1, RCOR1, SPINK4, ATF4, HLA-DMA, ENSG00000267598, EFHB, CDYL,
SOCS2, FAM13A, RPL38, CALCOCO2, ATP6V1G2, LGI4, MRPL48, LINC01366, CREB3L1, B3GAT3, RNU5E-4P, DCLRE1A, DDX42, THAP8, INO80, AMOTL1, MIR4734, TCAM1P, ATF7IP, MAGOHB, DDX39A, SOCS1, SLC25A10, ENSG00000198948, SMARCA2,
LYN, CENPW, SLC39A8, RHOBTB3, PAK1IP1, UNKL, ANKRD11, AL161937.1, SBNO2, DLX4, LINC01748, PPP3CA, AC099811.5, RPL36, SLC38A1, ITM2C, RPL23, HOMER1, MYL6B-AS1, ATP6V1G2-DDX39B, CLCN6, NFKBID, ZBTB17, ENSG00000182621, MPV17,
PARP12, AL731577.1, ENSG00000237352, ZAR1L, ANXA11, TRAJ7, NBN, RPL13, Z82244.2, ELOVL6, PROSER2-AS1, TMEM18, AC084036.1, GLA, LINC01531, TNS1, SYNGAP1, GABPB2, CLN8, LINC01679, PABIR1, EPS15L1, ENSG00000279602, WDR1, STAT1,
RPSAP28, ENSG00000279865, SSBP2, DNASE1L3, PPP1R9B, LOC124904631, FCRLB, RPL35A, AC098934.4, KIFC3, MFAP4, ACOX2, LNC-LBCS, NOS3, SNORD58A, TCP11L2, FOSL2, ABHD2, MAST2, CTNND1, AC087239.1, LOC100419046, ENSG00000228903, ENSG00000279086, APOL1,
SUGP2, PDE6G, PARP10, MIRLET7IHG, NEAT1, LAMTOR1, EPCIP-AS1, INO80C, SLC67A1, RPL18P10, ENSG00000251003, ZNF138, NUCB2, C6orf52, ZNF300, RPL17-C18orf32, PDXK, MED15, ATP8A2, C12orf57, NSMAF, AL360012.1, OSGIN1, ENSG00000260519, DPY19L3-DT,
MIR5087, MIR22HG, STAT2, AC083843.2, MAT2B, DYNLL2-DT, DDX39B, HPGDS, LRBA, TVP23B, KAZN, LOC100288637, ENSG00000278144, APOL2, PLIN3, WASHC2C, NAPA, LOC93429, MCM5, ERAP1, RUFY3, EEF1A1, ENSG00000237980, AL359636.1, AC121338.1,
KBTBD4, KICS2, CCDC47, LAMP1, ADAMTS6, TM2D3, PC, PCID2, HJV, KIF5C, GABARAP, COPA, IL1R1, RPL27, CAND1, DDIT4, STON2, MORF4L1, LINC00607, ERVE-5, MTFR1L, MOK, TRIM25, FHDC1, NRSN2-AS1,
ENSG00000278999, DUSP16, TBKBP1, BHLHE40-AS1, PSMB8-AS1, CYTH1, USP9X, TUBGCP3, ABCE1, IKZF4, ENSG00000231154, NR4A1, GARNL3, HJURP, YARS1, ZNF669, CFLAR-AS1, SNORD13, ABT1, FABP5P5, ERC1, ZCCHC24, ENSG00000260927, SEC31A, ENSG00000229048,
COTL1, SEC22B, ENSG00000224614, ZNF561, GCLM, ISY1-RAB43, LGALS1, CEP44, RFX5, SLC23A1, ATG3, ENO3, PATL2, CFAP96, RPL11, LINC03234, CCDC150, SF3B3, RPL17, YPEL5, ENSG00000225760, PARP14, HID1, RPS24, MSRB1,
LINC02953, KDM1B, PTBP1, ENSG00000283299, NAT10, PRDM10, BCAN-AS2, RAB30, PPP1R10, CSNK1D, GARRE1, RPL7L1, RPS15A, AL645941.1, ENSG00000187172, RIMBP3, ENSG00000225511, TAPBPL, CYREN, CYTH4, SIRAL2, GNLY, ENSG00000228288, GYPA, SREBF2,
MED6, DSCR8, ALKBH3-AS1, CDK5, LOC105376944, RMI2, CTTN, KCNH2, ENSG00000266929, IGFL2-AS1, ESAM, ZFR, PDGFB, LSM5, OAS3, FAM111A-DT, KLRK1-AS1, RMDN3, EIF4G2, UBE2O, AMPD2, RPL6, ENSG00000273269, RNU12, ODC1,
NFKB1, UBE2I, AL139288.1, CLASP2, EIF4G3, S100Z, LOC124901355, SRP72, STX4, SPATA1, MEIS2, ENSG00000273189, IQGAP2-AS1, LINC02139, Y_RNA, RPL4, MIR3189, DEDD, RESF1, RPL41, BTN3A3, ENSG00000215790, NUP155, LINC02608, ATF6-DT,
SNHG25, SSR4P1, ENSG00000214145, WDR76, DRC9, XPO6, LARP1, PSMB8, ARPC5L, RBL1, SAE1, WASHC2FP, PTPA, G6PC3, CDK11B, ZSWIM8, RPL35, NEB, TMEM260, WDR62, CLPTM1, RNU5D-1, SZT2, ISLR2, CYTOR,
LURAP1L-AS1, NIPA2, KNL1, KCNH8, RNU1-108P, MAU2, PKM, MRPS18B, RPS2P6, ANAPC10, SNORD58B, ENSG00000200084, ENSG00000279164, ZEB2, YWHAQ, SLC35A5, LCORL, ENSG00000273015, STRIP1, NUS1, TNPO2, RSAD2, FOXK2, TRAPPC9, ALDH1A2,
TAP1, RNY3P11, CARD10, PRECSIT, AC010205.1, CCN1, POLR1G, WDR43, GBE1, LINC01300, CCT7, ENSG00000120709, ZNF408, PLEKHA4, LINC03146, CYP1B1-AS1, HOXC13, RMC1, RPS7, PCK1, ENSG00000273537, TPP1, VPS54, TRIB1, JMJD1C,
TUBB2A, RFX5-AS1, UFSP2, CLDN14-AS1, PRELID1, LTBP1, AQP10, SLC45A4, ENSG00000237945, CMTM3, BTN2A2, SPRED2, ATP1B3, AC136475.5, KIAA0319L, MIR5188, ILF3, ANAPC16, KRT17, ENSG00000225513, PLAAT5, SNORA7A, POLB, CTCFL, ATF1,
FAH, RNVU1-27, FOXA1, LOC100422399, PARN, MLH1, LINC02870, MYB, ENSG00000258623, ENSG00000267395, RPS6, ANAPC5, IQGAP2, SLC48A1, CENPP, RNU2-63P, ENSG00000268015, SLC26A8, CHCHD2P1, MYEOV, RRN3P3, PDE4A, RPS14, LINC00958, ZNF232-AS1,
REXO4, ZBED5-AS1, AVL9, TMSB4X, LOC124904634, ENSG00000272894, AC011731.1, PRMT1, ILF3-DT, AC004702.1, CCNI, ENSG00000267990, SEL1L3, INHA, THUMPD3-AS1, WDR45, ENSG00000229407, ENSG00000273596, SNX8, ENSG00000261471, ANP32E, SKIDA1, AC019254.1, ARL4A, ASIC4,
GRK2, GNGT1, ENSG00000259709, ENSG00000232412, POPDC2, ENSG00000267265, GCSAML, HES4, CENPT, ZBTB35, RNU5F-1, ELSPBP1, LINC00957, AC116025.2, PXN, EMP3, DYNLL2, TRA2B, AC009093.4, LINC00964, RPL37A-DT, AC013472.2, UBXN6, VPS52, SLC7A8,
IFIT3, RNVU1-21, ANXA2, ENSG00000271414, AIG1, CTH, FRAT1, PER1, LINS1, KAT2B, FLT3LG, CP, YBX3, SCARB1, RPS15, FCHSD2, RNU7-1, LOC107984948, XPNPEP3, ADARB1, SMG1P1, ENSG00000249898, ACP5, RNU4ATAC, CDA,
ORC4, STK40, PDE4DIPP6, AL645608.1, NECAP1, LOC105373496, AC109597.2, ENSG00000278791, LOC100421775, IRF2, RN7SKP91, FBXL9P, ENSG00000227706, ENSG00000278050, C9orf43, SORBS1, RPL7, PRSS16, LINC02652, ENSG00000124224, NAGK, AC022146.2, EHBP1, TEPSIN, RPL26,
AL683813.1, SLC1A5, POLDIP3, HDAC6, ARAP3, SNX29P2, MAP3K7, NDUFS3, SEPTIN6, PRR7, GP6, CD59, ARID5A, RNVU1-14, HCG20, LONRF1, IL15RA, RPL23AP81, DMWD, RPAP1, PI16, HOXB9, FBN3, LINC01258, TPM4,
OSBP, RPL36P10, SNORD43, TFRC, CDK12, ZFAND3-DT, ISG15, ADSS1, GUSB, CEP85, RSRC2, LINC01353, AC034102.3, WWC2-AS1, CCNG1, H6PD, TRIM2, BCL6, ENSG00000259692, NOCT, SCFD2, RNU5E-6P, CFAP20, AC136475.7, RAD52,
KDM3A, CHMP3, PABIR3, SRSF3, OGT, PTCH1, PAXBP1, RNVU1-15, AFG2B, ANKUB1, ATP2C1, DENND4A, ENSG00000260778, SNORD95, TMEM18-DT, ENSG00000236953, BTBD19, LAPTM4B, MICALL1, TIMM17A, ZFAND3, ABCC3, IGF2BP3, DSCR4, OTUD5,
ENSG00000200895, OGDH, AC123912.2, SMIM20, ZNF335, CNOT6, NAGLU, EIF2AK3, CHILL1, ENSG00000269476, BAIAP2, FBXO8, SMG7-AS1, MEF2C, ST7-AS1, NFIA, RPL5, TMEM87B, CD164, MIDEAS, LINC03023, RNU5A-1, AC133919.2, ENSG00000243832, ENSG00000273331,
SIRT4, RASGRP3, LINC01287, ERP29, RPL37, AC012065.1, AC114489.1, MAX-AS1, BRD4, ENSG00000248693, YPEL3, NFE4, AC008760.2, AC087521.3, CFL1, MIR4435-1, RNU5B-1, RGS20, MIR194-1, POLR2J3-UPK3BL2, CLIC2, PPM1K, ANKRD24, DEDD2, OSER1,
AP005137.2, NUB1, AKNAD1, MYO18B, CUX1, GOLGA3, MIRLET7I, MARCHF6, DTX3, VAT1, RPS10, BRD2, HNRNPUL1, WRNIP1, HDDC2, DNAJB2, DAXX, IRF2-DT, COPZ1, NFKBIL1, ST13, PLA2G6, GNL3L, ENSG00000063587, PPP1R15A,
EIF6, ENTPD6, SRD5A3-AS1, FAM184A, SLC13A3, ST7-OT4, FBXL13, IKBKG, RERE, NKD2, ATP8A1, LINC01270, GBA1, ENSG00000230882, GET3, DNPEP, DLGAP1-AS6, ARHGEF2-AS1, SNORD104, LEMD2, PLK3, NCK2, MBD6, FEM1A, ENSG00000275613,
RNPS1, ENSG00000267140, MLLT10, ING5, SNORA21, KLHDC9, ABHD12, AC245014.3, CA5AP1, FBXO45, GTF2A1-AS1, EEIG2, TDH, RUNX1T1, H4C8, AC245052.1, SYF2, AC022509.4, RPL7A, TTI2, S100PBP, FXYD2, LINC01275, PICALM, OSER1-DT,
KDM5C, ZNF841, ENSG00000263809, SLC3A2, RPL34-DT, PEAK1, RAB7A, IFI6, IFIT5, ISG20, CALB1, ID2, LOC101928053, ALDH5A1, LOC124902453, SREBF1, ZNF417, ENSG00000260828, RNVU1-22, LAPTM4A, CDK16, RNU4-38P, RPL34, ENSG00000237643, TCF3,
EPOR, ZNF616, IRF2BP2, ISY1, TMSB10, HNRNPH2, CLCN3, ENSG00000280403, GHRL, Z93241.1, NFIX, TBC1D4, LOC105379327, MX1, NHLRC2, HK1, ENSG00000004866, YTHDF2, KRABD3, CCDC8, ENSG00000156273, ENSG00000169084, U2SURP, ARL5B, ZRANB2,
RNU5E-1, DDX18, SLC51A, NKIRAS1, POLR2M, MTATP8P1, SIAH1, AC073957.1, LINGO1, ZWILCH, PPP1R13L, WDR53, BHLHE40, CLIP1, RNU6-2, ACSM3, GFI1B, AC069209.1, CASP8, PCBP1-AS1, RPS2P37, ARHGAP1, DDX39B-AS1, KRT18, GYPB,
ENSG00000283147, FAM241B, LINC00656, CASK, KLF6, ENSG00000280139, NOL8, AL513314.1, ZNF280C, PEX1, NFKBIE, RPS20P28, KRT8, FEM1C, THAP9-AS1, ENSG00000230385, TM9SF4, COXFA4L2, WDR74, E2F3, TM4SF19, TRIM11, SAMD4A, ADGRG3, RNA5S17,
CASS4, UBC, CTNNA2
